Organism: Rattus norvegicus
Source: Alliance of Genome Resources disease annotations
Evidence codes: IEA electronic annotation

Associated genes (1):
- Tgfbi (transforming growth factor, beta induced): implicated via orthology, IEA based on TGFBI (Hsa)

Disease: Reis-Bucklers corneal dystrophy
An epithelial-stromal TGFBI dystrophy that is characterized by recurrent erosions and irregular geographic opacification located in the cornea, proteinaceous deposits in the anterior stroma and subepithelium, and progressive early vision loss, and has material basis in heterozygous mutation of transforming growth factor beta-induced gene located in chromosome 5q31.1, which encodes keratoepithelin. Abnormalities lead to increased protein deposition and disruption especially of Bowman's membrane of the cornea.
Identifier: DOID:0060453
Synonyms: anterior limiting membrane dystrophy type I; CDB1; CDRB; corneal dystrophy of Bowman layer, type 1; corneal dystrophy of Bowman layer, type I; corneal dystrophy, Reis-Bucklers type
Parent terms: is a epithelial-stromal TGFBI dystrophy
